EPHA3 (EPH receptor A3)
Homo sapiens, KEA3, STRING library

Content: functional partners from STRING

Associated proteins (1531):
A1BG-AS1, ABCA4, ABHD14A, ABHD2, ABI1, ABI2, ABI3, ABL1, ABL2, ACO2, ACP1, ADAM10, ADAM17, ADAM19, ADAM23, ADAM28, ADAM32, ADAM9, ADAMTS16, ADAMTS18, ADGRA3, ADGRB3, ADGRD1, ADGRF1, ADGRF5,
ADGRL1, ADGRL2, ADGRL3, AGRN, AJUBA, AKT1, ALAS1, ALB, ALCAM, ALG1, ALG11, ALG1L1P, ALG1L2, ALG2, ALKBH5, ALS2CL, ALX3, AMH, ANK1, ANK2, ANK3, ANKAR, ANKDD1A, ANKDD1B, ANKEF1,
ANKHD1, ANKLE1, ANKRD17, ANKRD30A, ANKRD44, ANKRD46, ANKRD53, ANKRD60, ANKRD61, ANKRD65, ANKS1A, ANKS1B, AOC3, AP2S1, APC, APC2, APIP, APLNR, APP, AR, ARF1, ARF3, ARF4, ARF5, ARF6,
ARFGEF1, ARHGAP29, ARHGDIA, ARHGEF15, ARHGEF16, ARHGEF26, ARID1A, ARL1, ARL10, ARL11, ARL13B, ARL14, ARL15, ARL16, ARL17A, ARL17B, ARL3, ARL4A, ARL4C, ARL4D, ARL5A, ARL5B, ARL5C, ARL6, ARL8A,
ARL8B, ARL9, ARMC7, ARVCF, ASB2, ASB7, ASCL1, ASF1A, ASH1L, ATAD2B, ATCAY, ATF6, ATF6B, ATM, ATN1, ATOH7, ATP13A2, ATP13A3, ATP13A4, ATP13A5, ATP2B1, ATP2B2, ATP2B3, ATP2B4, ATP5PD,
ATP7A, ATRX, ATXN2, ATXN2L, AURKA, AXIN1, AXIN2, AXL, AZI2, BACE1, BAIAP2, BARHL1, BAZ1A, BCAR1, BCKDK, BDNF, BGN, BIRC2, BIRC3, BIRC6, BLK, BMP10, BMP15, BMP2, BMP3,
BMP4, BMP5, BMP6, BMP7, BMP8A, BMP8B, BPTF, BRCA2, BRD2, BRD7, BRD8, BRD9, BRF1, BTG1, BUB1B-PAK6, C3orf38, C8B, CA13, CABIN1, CACNB4, CADM1, CADM2, CALB1, CALB2, CALM2,
CALM3, CALY, CAMK2A, CAMK2B, CAMK2D, CAMK2G, CANX, CAP2, CASK, CASKIN1, CASKIN2, CASP3, CASP8, CAT, CAV1, CBL, CBLB, CBLC, CCDC50, CCND1, CCNG1, CD24, CD4, CD44, CDC34,
CDC42, CDC7, CDH1, CDH10, CDH11, CDH13, CDH17, CDH2, CDH6, CDH8, CDK1, CDK12, CDK13, CDK18, CDK19, CDK5, CDK8, CDKN1A, CDKN2A, CDKN2B, CEBPZ, CENPE, CERS1, CETN3, CETP,
CFAP77, CFL1, CFL2, CHEK1, CHEK2, CHKA, CHKB, CHL1, CHN1, CHN2, CHRDL1, CHRNA3, CHRNA5, CIT, CITED2, CLEC11A, CLIC6, CLIP4, CLK2, CLNK, CLSTN1, CLSTN2, CLSTN3, CNKSR1, CNKSR2,
CNTN1, CNTN2, CNTN6, CNTNAP2, CNTNAP5, COL1A1, COL1A2, COL27A1, COL4A1, CPLANE2, CPN2, CPNE4, CPNE5, CPNE8, CPNE9, CPSF4L, CPVL, CRACDL, CRB1, CRB2, CREB1, CREB3, CREB3L1, CREB3L2, CREB3L3,
CREB3L4, CREBBP, CRK, CRKL, CSF1, CSF1R, CSMD1, CSMD3, CSNK1G1, CSNK1G2, CSNK1G3, CSNK2B, CTNNA1, CTNNA2, CTNNB1, CTNND1, CTNND2, CTRL, CUL2, CUX1, CUX2, CX3CL1, CXCL12, CXCL16, CXCR4,
CYCS, CYP1A1, CYP2A6, CYRIA, CYTH4, CYTIP, CYTL1, DAAM1, DAAM2, DAB1, DAB2, DCC, DCLK1, DCN, DCTN1, DCX, DDR2, DERL1, DERL2, DERL3, DET1, DHH, DIP2A, DIP2B, DIP2C,
DIRAS1, DIRAS2, DIRAS3, DIS3L2, DKK3, DLG1, DLG2, DLG3, DLG4, DLG5, DLGAP1, DLL1, DLL4, DLX3, DMC1, DNAJC27, DNAJC6, DOCK1, DOCK4, DOK1, DOK2, DOK3, DOK4, DOK5, DOK6,
DOK7, DPY30, DSCAM, DSCAML1, DSTN, DUSP18, DUSP21, DUSP29, DUSP4, DVL1, DVL2, DVL3, DYRK1A, DYRK2, EDN1, EDNRA, EFNA1, EFNA2, EFNA3, EFNA4, EFNA5, EFNB1, EFNB2, EFNB3, EGF,
EGFLAM, EGFR, EGR1, EGR2, EIF2S1, EIF4ENIF1, EIF4G1, EIF4G2, EIF4G3, ELF2, EML4, ENAH, ENO1, ENO2, ENPEP, EP300, EPCAM, EPHA1, EPHA10, EPHA2, EPHA4, EPHA5, EPHA6, EPHA7, EPHA8,
EPHB1, EPHB2, EPHB3, EPHB4, EPHB6, EPO, EPS15, EPS15L1, ERAS, ERBB2, ERBB3, ERBB4, ERCC6, ERLEC1, ESPNL, ESR1, ETNK1, ETNK2, EVL, EYA4, EYS, EZH2, EZR, F2RL1, FAM174C,
FAM180A, FARSB, FAS, FASLG, FAT1, FAT2, FAT3, FAT4, FBN1, FBXO33, FBXW7, FCER2, FGF10, FGF2, FGF8, FGFR1, FGFR2, FGFR3, FGFR4, FGR, FHDC1, FIGN, FKBP10, FKBP11, FKBP14,
FKBP15, FKBP1A, FKBP1B, FKBP1C, FKBP2, FKBP3, FKBP4, FKBP5, FKBP6, FKBP7, FKBP8, FKBP9, FLT1, FLT3, FLT4, FMN1, FMN2, FMNL1, FMOD, FN1, FOLR1, FOLR2, FOLR3, FOS, FOXD1,
FOXD2, FOXE1, FOXG1, FOXM1, FOXP1, FOXP2, FRAT1, FRAT2, FREM2, FRK, FRMD4A, FRMD4B, FRMPD2, FRS2, FRS3, FRZB, FTO, FYN, FZD1, FZD4, FZD5, GABRG1, GAK, GALNT12, GAP43,
GAPDH, GAS7, GASK1B, GATA3, GATA4, GBE1, GCN1, GDF1, GDF10, GDF11, GDF15, GDF2, GDF3, GDF5, GDF6, GDF7, GDF9, GDNF, GEM, GFAP, GFRA2, GIGYF1, GIGYF2, GIT1, GJA1,
GLI1, GLI3, GLRB, GNA12, GNA13, GNAO1, GNAQ, GNAS, GOPC, GPC2, GPC3, GPM6A, GPN2, GPR142, GPR6, GPR61, GPR88, GRAP, GRAP2, GRAPL, GRB2, GREM1, GRID2IP, GRIK1, GRIK2,
GRIK3, GRIK5, GRIN1, GRIN2A, GRIN2B, GRIP1, GRIP2, GRM1, GRM3, GRM8, GSR, GSTM1, GUCY1A2, GUCY2F, GYS1, GYS2, H2AZ1, H2AZ2, H3-7, HACE1, HAND2, HCK, HECTD1, HELZ2, HES5,
HEXD, HGF, HGS, HIC1, HLA-DRA, HMG20A, HMGB1, HMGB2, HMGCR, HMOX1, HMX1, HNF4A, HNF4G, HRAS, HSP90AA1, HSP90AB1, HSP90B1, HSPB3, HSPBP1, HSPG2, HUNK, HUWE1, ID4, IDH1, IGDCC3,
IGF1, IGF1R, IGF2, IGFBP7, IGFBPL1, IGHV3-11, IGHV3-15, IGHV3-43D, IGHV4-38-2, IGLL5, IGSF9, IGSF9B, IHH, IL10, IL13, IL16, IL6, ILK, ILKAP, IMMP2L, INF2, INHA, INHBA, INHBB, INHBC,
INHBE, INMT, INPP5B, INPP5D, INPP5E, INPP5J, INPP5K, INPPL1, INS, INS-IGF2, INTS2, IPMK, IRAG1, IRF6, IRS1, IRS2, IRS4, ISL1, ISL2, ISLR, ISLR2, ITGBL1, ITPKB, ITSN1, ITSN2,
JAG1, JAG2, JPH4, JUN, KALRN, KAT5, KAT6B, KBTBD4, KCNB2, KCND2, KCNIP4, KCNK2, KDELR2, KDM6A, KDM6B, KDR, KIAA1614, KIDINS220, KIF11, KIF16B, KIF18A, KIF18B, KIF1A, KIF1B, KIF1C,
KIF23, KIF26A, KIF26B, KIF5B, KIN, KIT, KL, KLF4, KMT2C, KPNA5, KPNA6, KRAS, LAMP1, LCK, LDB1, LDB2, LEFTY1, LEFTY2, LGALS4, LGR5, LHX2, LINGO1, LMX1A, LNX1, LNX2,
LONRF2, LPA, LPP, LRBA, LRCH2, LRCH4, LRFN4, LRFN5, LRGUK, LRIT1, LRIT3, LRP1B, LRP8, LRRC4, LRRC4B, LRRC4C, LRRC7, LRRC8D, LRRIQ1, LRRN1, LRRTM1, LRRTM2, LRRTM3, LRRTM4, LUM,
LURAP1L, LYN, MAG, MAGI3, MANEA, MANEAL, MAP2K1, MAP2K2, MAP2K4, MAP2K5, MAP3K15, MAP3K21, MAP3K5, MAP3K6, MAP7D1, MAPK1, MAPK11, MAPK12, MAPK13, MAPK14, MAPK15, MAPK3, MAPK4, MAPK6, MAPK7,
MAPRE2, MARK2, MARK3, MAZ, MCF2, MED12, MED12L, MED29, MEF2A, MELK, MET, METTL14, MFSD1, MGAM, MGAT5, MIB1, MIB2, MLH1, MLH3, MMP2, MOSPD1, MOSPD3, MPDZ, MPLKIP, MPO,
MPP2, MRAS, MRPL16, MSH2, MSH6, MSI1, MSI2, MST1R, MSTN, MSX1, MT-CO1, MT3, MTA1, MTA2, MTA3, MTOR, MUSK, MUTYH, MXRA5, MYC, MYCL, MYF5, MYF6, MYH11, MYLK2,
MYOD1, MYOG, MYSM1, MZF1, NAALADL1, NAPB, NBEA, NCAM1, NCAN, NCK1, NCK2, NCKAP1, NCKAP1L, NCS1, NDEL1, NECAB2, NECTIN3, NEDD9, NELL2, NEO1, NES, NEUROD1, NF1, NFASC, NGEF,
NGF, NGFR, NHERF1, NHERF2, NHERF4, NHLH1, NID1, NID2, NIM1K, NKX2-1, NKX3-2, NLGN1, NLGN2, NLGN3, NLGN4X, NME8, NNMT, NODAL, NOTCH1, NOTCH2, NOTCH2NLA, NOTCH3, NOTCH4, NPM1, NR2F1,
NR2F2, NR3C1, NR4A1, NR4A2, NR4A3, NRAS, NRCAM, NRG1, NRN1, NRP1, NRP2, NRXN1, NRXN2, NRXN3, NSD2, NT5E, NTF3, NTF4, NTN1, NTNG1, NTNG2, NTRK2, NTRK3, NUDT1, NUMB,
NUMBL, OCRL, OGN, OGT, OLIG3, OMG, OS9, OSCAR, PAG1, PAIP1, PAK1, PAK2, PAK3, PAK4, PAK5, PALS2, PAM, PARD3, PARD3B, PARD6A, PARD6B, PARD6G, PARP1, PARP2, PASK,
PATJ, PAX3, PAX6, PAX7, PBRM1, PBX1, PCDH11X, PCDH17, PCDH18, PCDH7, PCDH8, PCSK9, PDGFRA, PDGFRB, PDIK1L, PDLIM4, PDLIM5, PDP1, PDP2, PDPK1, PDZD11, PDZD2, PDZD4, PDZD7, PDZK1,
PDZRN3, PDZRN4, PECAM1, PERP, PHLPP2, PI15, PI3, PI4KB, PICK1, PIDD1, PIGA, PIK3C2A, PIK3CA, PIK3CB, PIK3CG, PIK3R1, PIM1, PIM2, PIM3, PIP5K1B, PITRM1, PKHD1L1, PKLR, PKM, PKP4,
PLA2G2A, PLAC8, PLCB1, PLCB2, PLCB3, PLCB4, PLCD1, PLCD3, PLCD4, PLCE1, PLCG1, PLCG2, PLCH1, PLCH2, PLCL1, PLCL2, PLCZ1, PLEC, PLG, PLGLB1, PLGLB2, PLXDC2, PLXNA1, PLXNA2, PLXNA3,
PLXNA4, PLXNB1, PLXNB2, PLXNB3, PLXNC1, PLXND1, PMS1, PMS2, POLD1, POU2F1, POU3F2, PP2D1, PPARG, PPEF1, PPEF2, PPM1A, PPM1B, PPM1D, PPM1E, PPM1F, PPM1G, PPM1K, PPM1L, PPM1N, PPP1CA,
PPP1CB, PPP1CC, PPP2CA, PPP2CB, PPP2R5A, PPP2R5B, PPP2R5C, PPP2R5D, PPP2R5E, PPP3CA, PPP3CB, PPP3CC, PPP4C, PPP4R2, PPP5C, PPP5D1P, PPP6C, PPTC7, PREB, PREX1, PREX2, PRKAA1, PRKAA2, PRKDC, PRKN,
PRNP, PRRT3, PSD3, PTCH1, PTEN, PTGS1, PTGS2, PTK2, PTK2B, PTN, PTPN1, PTPN11, PTPN12, PTPN13, PTPN14, PTPN18, PTPN2, PTPN20, PTPN21, PTPN22, PTPN23, PTPN3, PTPN4, PTPN5, PTPN6,
PTPN7, PTPN9, PTPRA, PTPRB, PTPRC, PTPRD, PTPRE, PTPRF, PTPRG, PTPRH, PTPRJ, PTPRK, PTPRM, PTPRN, PTPRN2, PTPRO, PTPRQ, PTPRR, PTPRS, PTPRT, PTPRU, PTPRZ1, PTS, PVALB, PXN,
RAB11A, RAB11B, RAB12, RAB14, RAB25, RAB2A, RAB2B, RAB32, RAB38, RAB39A, RAB39B, RAB42, RAB4A, RAB4B, RAB5A, RAB7A, RAB7B, RABGEF1, RABL2A, RABL2B, RAC1, RAC2, RAC3, RAD21, RAD21L1,
RAD51, RAD51B, RAD51C, RAD51D, RALA, RALB, RAN, RAP1A, RAP1B, RAP2A, RAP2B, RAP2C, RASA1, RASD1, RASD2, RASGRF1, RASGRP3, RASL10A, RASL10B, RASL11A, RASL11B, RASL12, RASSF1, RBFOX3, RBM15,
RBM15B, RCE1, REC8, RELN, REM1, REM2, RERE, RERG, RERGL, RESP18, RET, RFXANK, RGS1, RGS10, RGS11, RGS12, RGS13, RGS14, RGS16, RGS17, RGS18, RGS19, RGS2, RGS20, RGS21,
RGS3, RGS4, RGS5, RGS6, RGS7, RGS8, RGS9, RHBDL1, RHBDL2, RHBDL3, RHEB, RHEBL1, RHOA, RHOB, RHOBTB1, RHOBTB2, RHOBTB3, RHOC, RHOD, RHOF, RHOG, RHOH, RHOJ, RHOQ, RHOT1,
RHOT2, RHOU, RHOV, RIN1, RINL, RIT1, RIT2, RNASEL, RND1, RND2, RND3, RO60, ROBO1, ROBO2, ROBO3, ROBO4, RORA, RPL10, RPL10L, RPL7A, RPS27A, RPS3, RPS6KB1, RPS6KC1, RRAD,
RRAS, RRAS2, RRBP1, RSPO2, RTL3, RTN1, RTN4, RTN4R, RUFY1, RUFY2, RUNX1T1, RYK, SACS, SAMD5, SAMSN1, SASH1, SASH3, SATB1, SATB2, SCAMP5, SCLY, SDC4, SDK2, SEC23A, SEC23B,
SEMA3A, SEMA3B, SEMA3C, SEMA3D, SEMA3E, SEMA3F, SEMA3G, SEMA4A, SEMA4B, SEMA4C, SEMA4D, SEMA4F, SEMA4G, SEMA5A, SEMA5B, SEMA6A, SEMA6B, SEMA6C, SEMA6D, SEMA7A, SETBP1, SFN, SFRP1, SFRP2, SFTPA2,
SGK3, SH2D1A, SH2D1B, SHANK1, SHANK2, SHBG, SHC1, SHC2, SHC3, SHC4, SHF, SHH, SIL1, SIRAL1, SIX3, SIX6, SKAP2, SKP1, SLAMF1, SLAMF8, SLAMF9, SLC11A1, SLC11A2, SLC26A3, SLC35B1,
SLC36A1, SLC4A10, SLC4A9, SLCO3A1, SLF1, SLIT1, SLIT2, SLIT3, SLITRK3, SMAD2, SMAD4, SMAD7, SMARCC1, SMARCC2, SMARCD1, SMARCD2, SMARCD3, SMARCE1, SMG1, SMIM2, SNCA, SOD3, SOS1, SOX2, SPDEF,
SPDYA, SPEN, SPINK4, SPON1, SPRED1, SPRED2, SPRED3, SPRY1, SPRY2, SRC, SRF, SRPK1, SRPX, SSH1, STAM, STAM2, STAP2, STAT1, STAT2, STAT3, STAT4, STAT5A, STAT5B, STAT6, STK11,
STK40, STMN2, STXBP6, STYX, STYXL2, SUCLG1, SUCLG2, SURF6, SVEP1, SYNJ1, SYNJ2, SYNJ2BP, SYNPO2, SYS1, SYT13, TAB1, TAF3, TAF7, TAF7L, TAMALIN, TBKBP1, TCF7L2, TCHH, TCP11, TDG,
TEK, TEN1, TENM3, TERT, TFRC, TGFB1, TGFB2, TGFB3, THADA, THSD7A, TIAM1, TIAM2, TIE1, TJP1, TKT, TLR1, TLR10, TLR2, TLR3, TLR4, TLR5, TLR6, TLR7, TLR8, TLR9,
TMEM132B, TMEM132C, TMEM132D, TMEM132E, TMEM231, TMEM47, TMPRSS11E, TMPRSS11F, TMTC4, TNF, TNK2, TNKS, TNKS2, TNRC6C, TNS1, TNS2, TNS3, TNS4, TOX3, TP53, TP53RK, TPTE, TPTE2, TRAF7, TRAIP,
TRAP1, TRIB1, TRIB2, TRIB3, TRIM23, TRIP6, TRPM6, TRRAP, TSHZ3, TSSK1B, TSSK2, TSSK3, TSSK4, TSSK6, TTC13, TTC28, UAP1, UAP1L1, UBE2A, UBE2B, UBE2C, UBE2D1, UBE2D2, UBE2D3, UBE2D4,
UBE2E1, UBE2E2, UBE2E3, UBE2G1, UBE2I, UBE2J1, UBE2K, UBE2L3, UBE2L6, UBE2N, UBE2O, UBE2R2, UBE2S, UBE2T, UBE2U, UBE2W, UBE2Z, UBN1, UBR5, UGDH, UGP2, UNC5A, UNC5B, UNC5C, UNC5D,
USF1, USH1C, USP32, UTRN, VAPA, VAPB, VASP, VAV1, VAV2, VAV3, VAX1, VCL, VEGFA, VEGFC, VIRMA, VLDLR, VPREB1, VPS35, VPS41, WAS, WASL, WDR64, WEE1, WFDC1, WFIKKN2,
WHRN, WIF1, WNT1, WNT11, WNT16, WNT2, WNT2B, WNT3, WNT3A, WNT4, WNT5A, WNT5B, WNT7A, WNT7B, WNT9A, WNT9B, WTAP, XIRP1, XRCC3, YES1, YTHDC2, YTHDF1, YWHAB, YWHAE, YWHAG,
YWHAH, YWHAQ, YWHAZ, ZBTB18, ZBTB4, ZDHHC15, ZFHX4, ZFYVE1, ZFYVE19, ZIC1, ZIC2, ZIC3, ZIC4, ZNF140, ZNF232, ZNF331, ZNF362, ZNF454, ZNF529, ZNF536, ZNF595, ZNF622, ZNF654, ZNF662, ZNF718,
ZNF768, ZNF790, ZNF8, ZNF831, ZSCAN1, ZSCAN22
